exchange
Homo sapiens, Harmonizome dataset GeneRIF Biological Term Annotations

Set type: biological term
Association: gene-biological term associations from literature-supported statements describing functions of genes
Measurement: association by literature curation

Genes (404):
ACTB, ACTC1, ACTR2, ACTR3, ADAMTS13, ADRB2, AFG3L2, AKAP13, AKT1, AMER2, ANGPT1, ANGPT2, ANKRD27, ANP32A, ANXA1, APAF1, APOA1, APOE, APP, AQP4, AR, ARF1, ARF6, ARG2, ARHGEF1,
ARHGEF10, ARHGEF11, ARHGEF12, ARHGEF16, ARHGEF17, ARHGEF18, ARHGEF2, ARHGEF3, ARHGEF4, ARHGEF5, ARHGEF6, ARHGEF7, ARHGEF9, ASF1B, ATM, ATOX1, ATRX, ATXN1, AVPR2, B2M, BAX, BCAR3, BCL2, BCO1, BLM,
BPI, BRCA2, BRD4, BRIP1, BST2, C1QBP, C3, CA2, CALCA, CAPNS1, CASP3, CBL, CBX1, CCDC120, CCDC88A, CCL20, CDC37, CDC42, CDH1, CDK9, CENPT, CENPW, CFH, CFTR, CHEK2,
CHRM3, CHRNA4, CLCN5, CLU, CNKSR1, CORO1A, CRKL, CRP, CRYAA, CRYAB, CRYBB1, CSE1L, CTLA4, CTNNAL1, CYP11B2, CYP19A1, CYTH2, DAZ1, DEF6, DENND4C, DHCR7, DMC1, DNA2, DNAJC5, DNM1,
DOCK1, DOCK4, DOCK6, DOCK7, DOCK9, DPH3, DYNLL1, ECT2, EEF1A1, EEF1B2, EGF, EGFR, EIF2B5, EIF4G1, ELMO1, EPHX1, ESR1, ESR2, EXOC2, EZR, F2RL2, F3, F7, FBL, FBXW11,
FEN1, FGD4, FGF1, FKBP10, FLNA, FSHR, FYN, GABRA1, GBF1, GCG, GH1, GIT1, GIT2, GJA1, GJA4, GJA8, GJD4, GLRX2, GNA12, GNA13, GNB3, GP6, GPHN, GRB2, GSTM1,
GSTT1, H2AX, H2AZ1, HBE1, HCRTR1, HCRTR2, HERC1, HEXIM1, HIF1A, HLA-A, HLA-B, HLA-DRB1, HPX, HRH2, HSF1, HSPA4, HSPA8, HSPB1, HSPB2, HTR4, ICAM1, IFNG, IGF2R, IKBKB, IKBKG,
IL12B, IL6, INS, INSL3, IQSEC2, ISCU, ITGA2B, ITGA4, ITGB3, ITSN1, ITSN2, KALRN, KAT5, KCNQ1, KLF6, KLHL15, KRAS, KRT4, LALBA, LCP2, LETM1, LIME1, LYN, MAML1, MAP4K2,
MARK2, MASP1, MASP2, MCF2, MCF2L, MDM2, MIR21, MIR31, MMP12, MND1, MPL, MSH2, MSH3, MT1A, MYC, MYO6, NAV1, NCF1, NCOR1, NEDD9, NEWENTRY, NF1, NFKB1, NGEF, NHERF1,
NOTCH1, NPPB, NUP98, OGG1, PDGFRA, PDIA2, PITPNB, PLAUR, PLCB3, PLCG1, PLEKHG2, PLK1, PLXNB1, PLXNB2, PML, PNP, POLD1, POLE, PPARG, PPIA, PPP2R2B, PPP2R5B, PREB, PREX1, PREX2,
PRKACA, PRKAR2A, PRKCA, PRKCD, PRKCE, PRKCQ, PRKCZ, PROS1, PRTN3, PRUNE2, PSD4, PSMC3IP, PTEN, PTK2, PTPN1, PTPN13, PXN, RAB10, RAB1B, RAB21, RAB27A, RAB32, RAB33B, RAB38, RAB3A,
RAB3IL1, RAB4A, RAB6A, RAB8A, RABGEF1, RAC1, RACK1, RAD51, RAD52, RAD54L, RALGPS1, RAP1A, RAP1GDS1, RAPGEF1, RAPGEF2, RAPGEF3, RAPGEF4, RAPGEF6, RARA, RASGEF1B, RASGRF1, RASGRF2, RASGRP1, RASGRP3, RASGRP4,
RBBP4, RBPJ, RCC1, RECQL5, RGP1, RHOA, RHOB, RHOC, RHOG, RHOQ, RN7SK, ROCK1, ROCK2, RRP1, RUNX1, RXRA, S100A1, S100A11, S100B, SBDS, SCNN1A, SDC1, SERPINF1, SGTA, SIAH1,
SIL1, SLC22A12, SLC25A26, SLC25A4, SLC25A42, SLC26A3, SLC26A4, SLC26A6, SLC2A1, SLC2A4, SLC2A9, SLC36A3, SLC4A1, SLC4A2, SLC8A1, SLC8A2, SLC8A3, SLC8B1, SLC9A1, SLC9A6, SLC9A8, SNCA, SNU13, SNX2, SNX5,
SOS1, SPATA13, SPI1, SPIDR, SRC, SRCAP, SRF, STAG3, STOML2, STRA13, SUPT16H, SUPV3L1, TALDO1, TAMALIN, TAP1, TAX1BP3, TERF2IP, TF, TGFB1, THRB, TIAM1, TIAM2, TMBIM6, TNF, TNFRSF8,
TNNC1, TNNI1, TNNI3, TNNT2, TP53, TP63, TPI1, TPT1, TRIM28, TRIO, TRPV1, TTR, TUBA4A, TXN, TXNIP, UGDH, UPP1, VAMP7, VAV1, VAV2, VAV3, VCL, VEGFA, WASL, WNT7A,
WRN, XRCC1, XRCC2, ZNF365
